# Abnormal Eyelid Morphology (MP:0001340)

Organism: Mus musculus
Source: Enrichr library KOMP2 Mouse Phenotypes 2022
Set type: genes associated with a phenotype
Resource: https://www.mousephenotype.org/

Genes (15):
- Awat2 (acyl-CoA wax alcohol acyltransferase 2)
- Barx2 (BarH-like homeobox 2)
- Cxcr4 (C-X-C motif chemokine receptor 4)
- Diaph3 (diaphanous related formin 3)
- Duoxa2 (dual oxidase maturation factor 2)
- Epb41l1 (erythrocyte membrane protein band 4.1 like 1)
- Lrrk1 (leucine-rich repeat kinase 1)
- Nxn (nucleoredoxin)
- Pdcd2 (programmed cell death 2)
- Pus1 (pseudouridine synthase 1)
- Spp1 (secreted phosphoprotein 1)
- Sox21 (SRY (sex determining region Y)-box 21)
- Svep1 (sushi, von Willebrand factor type A, EGF and pentraxin domain containing 1)
- Tuft1 (tuftelin 1)
- Txnl1 (thioredoxin-like 1)
